Organism: Homo sapiens
Source: miEAA, NPInter mature

microRNAs (33):
- hsa-miR-1246
- hsa-miR-1261
- hsa-miR-129-2-3p
- hsa-miR-135a-5p
- hsa-miR-135b-3p
- hsa-miR-143-3p
- hsa-miR-1913
- hsa-miR-193b-3p
- hsa-miR-199a-5p
- hsa-miR-199b-5p
- hsa-miR-19a-3p
- hsa-miR-19b-1-5p
- hsa-miR-19b-2-5p
- hsa-miR-203a-3p
- hsa-miR-2052
- hsa-miR-218-1-3p
- hsa-miR-224-3p
- hsa-miR-302c-3p
- hsa-miR-3119
- hsa-miR-3129-5p
- hsa-miR-3143
- hsa-miR-3185
- hsa-miR-324-3p
- hsa-miR-328-3p
- hsa-miR-340-5p
- hsa-miR-380-3p
- hsa-miR-4307
- hsa-miR-455-3p
- hsa-miR-4770
- hsa-miR-522-3p
- hsa-miR-556-3p
- hsa-miR-6088
- hsa-miR-615-3p

microRNA set: ALDH1A2
